Organism: Drosophila melanogaster
Source: FlyEnrichr library GO Biological Process 2018
Set type: genes annotated to a Gene Ontology biological process

Genes (15):
- Mekk1 (Mekk1)
- RhoBTB (Rho-related BTB domain containing)
- Mtl (Mig-2-like)
- EcR (Ecdysone receptor)
- Crk (Crk oncogene)
- drpr (draper)
- bsk (basket)
- RhoU (RhoU)
- egr (eiger)
- crq (croquemort)
- hep (hemipterous)
- RhoL (Rho-like)
- csw (corkscrew)
- NimC4 (Nimrod C4)
- psidin (phagocyte signaling impaired)

Set: phagocytosis, engulfment (GO:0006911)
